Organism: Mus musculus
Source: Alliance of Genome Resources curated wild-type expression (part 3 of 3)
Aspect: anatomical structure

Genes expressed here, continued:
- Pdk3: (TS22, RNA in situ) PMID:14681479
- Pds5b (PDS5 cohesin associated factor B): (TS22, RNA in situ) PMID:14681479
- Pdxk: (TS22, RNA in situ) PMID:14681479
- Pdxp: (TS22, RNA in situ) PMID:14681479
- Peg12: (TS23, RNA in situ) PMID:21267068
- Penk (preproenkephalin): (TS22, RNA in situ) PMID:14681479
- Per2: (TS22, RNA in situ) PMID:14681479
- Pex14: (TS22, RNA in situ) PMID:14681479
- Pfkfb2: (TS22, RNA in situ) PMID:14681479
- Pfkfb4: (TS22, RNA in situ) PMID:14681479
- Pfkl: (TS22, RNA in situ) PMID:14681479
- Pfkm: (TS22, RNA in situ) PMID:14681479
- Pfkp: (TS22, RNA in situ) PMID:14681479
- Pgam1: (TS22, RNA in situ) PMID:14681479
- Pgam2 (phosphoglycerate mutase 2): (TS22, RNA in situ) PMID:14681479
- Pgghg: (TS22, RNA in situ) PMID:14681479
- Pgk1 (phosphoglycerate kinase 1): (TS22, RNA in situ) PMID:14681479
- Pgm2l1: (TS22, RNA in situ) PMID:14681479
- Pgrmc1: (TS22, RNA in situ) PMID:14681479
- Phb2: (TS22, RNA in situ) PMID:14681479
- Phc1: (TS22, RNA in situ) PMID:14681479
- Phf2: (TS22, RNA in situ) PMID:14681479
- Phgdh: (TS22, RNA in situ) PMID:14681479
- Phyh: (TS22, RNA in situ) PMID:14681479
- Pi4k2a: (TS22, RNA in situ) PMID:14681479
- Pi4ka: (TS22, RNA in situ) PMID:14681479
- Pigk: (TS22, RNA in situ) PMID:14681479
- Pigq (phosphatidylinositol glycan anchor biosynthesis, class Q): (TS22, RNA in situ) PMID:14681479
- Pigs: (TS22, RNA in situ) PMID:14681479
- Pik3c2b: (TS22, RNA in situ) PMID:14681479
- Pik3ca: (TS22, RNA in situ) PMID:14681479
- Pik3r3: (TS22, RNA in situ) PMID:14681479
- Pip4k2b: (TS22, RNA in situ) PMID:14681479
- Pip5k1a: (TS22, RNA in situ) PMID:14681479
- Pipox: (TS22, RNA in situ) PMID:14681479
- Pisd (phosphatidylserine decarboxylase): (TS22, RNA in situ) PMID:14681479
- Pitx1: (TS22, RNA in situ) PMID:14681479
- Pitx2: (TS22, RNA in situ) PMID:14681479; (TS24, RNA in situ) PMID:9026314
- Pitx3: (TS22, RNA in situ) PMID:9371841; (TS22, RNA in situ) PMID:14681479; 1 more
- Pkia: (TS22, RNA in situ) PMID:14681479
- Pklr: (TS22, RNA in situ) PMID:14681479
- Pkm (pyruvate kinase, muscle): (TS22, RNA in situ) PMID:14681479
- Pla2g12a: (TS22, RNA in situ) PMID:14681479
- Pla2g15 (phospholipase A2, group XV): (TS22, RNA in situ) PMID:14681479
- Pla2g4b: (TS22, RNA in situ) PMID:14681479
- Pla2g4e: (TS22, RNA in situ) PMID:14681479
- Pla2g5: (TS22, RNA in situ) PMID:14681479
- Pla2g7: (TS22, RNA in situ) PMID:14681479
- Plagl1: (TS26, RNA in situ) PMID:11578877; (TS24, RNA in situ) PMID:11578877; 1 more
- Plcb1: (TS22, RNA in situ) PMID:14681479
- Plcb3: (TS22, RNA in situ) PMID:14681479
- Plcb4: (TS22, RNA in situ) PMID:14681479
- Plcd3: (TS22, RNA in situ) PMID:14681479
- Plcd4: (TS22, RNA in situ) PMID:14681479
- Plce1: (TS22, RNA in situ) PMID:14681479
- Plcg1: (TS23, RNA in situ) PMID:21267068
- Plcl1: (TS22, RNA in situ) PMID:14681479
- Plcl2: (TS22, RNA in situ) PMID:14681479
- Plcz1: (TS22, RNA in situ) PMID:14681479
- Pld1: (TS22, RNA in situ) PMID:14681479
- Pld2: (TS22, RNA in situ) PMID:14681479
- Pld3: (TS22, RNA in situ) PMID:14681479
- Plk2: (TS22, RNA in situ) PMID:14681479
- Plod1: (TS22, RNA in situ) PMID:14681479
- Plod2: (TS22, RNA in situ) PMID:14681479
- Plp1: (TS22, RNA in situ) PMID:14681479
- Plpp1: (TS22, RNA in situ) PMID:14681479
- Plpp3: (TS22, RNA in situ) PMID:14681479
- Plxdc2: (TS23, knock-in reporter) PMID:17280871
- Plxna3: (TS22, RNA in situ) PMID:14681479
- Plxnb1: (TS22, RNA in situ) PMID:14681479
- Plxnb2: (TS22, RNA in situ) PMID:14681479
- Plxnc1: (TS22, RNA in situ) PMID:17953485; (TS22, RNA in situ) PMID:14681479
- Pmel: (TS22, RNA in situ) PMID:14681479
- Pnck: (TS22, RNA in situ) PMID:17953485; (TS22, RNA in situ) PMID:14681479
- Pnliprp1 (pancreatic lipase related protein 1): (TS22, RNA in situ) PMID:14681479
- Pnp: (TS22, RNA in situ) PMID:14681479
- Pnpo: (TS22, RNA in situ) PMID:14681479
- Pnrc1: (TS22, RNA in situ) PMID:14681479
- Podxl: (TS22, RNA in situ) PMID:14681479
- Pofut2: (TS22, RNA in situ) PMID:14681479
- Pold1: (TS22, RNA in situ) PMID:14681479
- Pold3: (TS22, RNA in situ) PMID:14681479
- Pole4: (TS22, RNA in situ) PMID:14681479
- Polr1b: (TS22, RNA in situ) PMID:14681479
- Polr1d: (TS22, RNA in situ) PMID:14681479
- Polr2e (polymerase (RNA) II (DNA directed) polypeptide E): (TS22, RNA in situ) PMID:14681479
- Polr2l: (TS22, RNA in situ) PMID:14681479
- Polr3h: (TS22, RNA in situ) PMID:14681479
- Polr3k: (TS22, RNA in situ) PMID:14681479
- Pomgnt1: (TS22, RNA in situ) PMID:14681479
- Pomt2: (TS22, RNA in situ) PMID:14681479
- Por: (TS22, RNA in situ) PMID:14681479
- Porcn: (TS23, RNA in situ) PMID:21267068
- Pou3f1: (TS22, RNA in situ) PMID:14681479
- Pou3f3: (TS22, RNA in situ) PMID:14681479
- Pou3f4 (POU domain, class 3, transcription factor 4): (TS22, RNA in situ) PMID:17953485; (TS22, RNA in situ) PMID:14681479
- Pou4f1: (TS26, immunohistochemistry) PMID:41630050; (TS26, immunohistochemistry) PMID:19298856; 4 more
- Ppox: (TS22, RNA in situ) PMID:14681479
- Ppp2ca: (TS22, RNA in situ) PMID:14681479
- Ppp2r1a: (TS22, RNA in situ) PMID:14681479
- Ppp3ca: (TS23, RNA in situ) PMID:21267068
- Ppt1: (TS22, RNA in situ) PMID:14681479
- Prc1: (TS22, RNA in situ) PMID:14681479
- Prdx1 (peroxiredoxin 1): (TS22, RNA in situ) PMID:14681479
- Prdx2: (TS22, RNA in situ) PMID:14681479
- Prickle1: (TS25, RNA in situ) PMID:16487141
- Prickle2: (TS25, RNA in situ) PMID:16487141
- Prkaca (protein kinase, cAMP dependent, catalytic, alpha): (TS22, RNA in situ) PMID:14681479
- Prkacb (protein kinase, cAMP dependent, catalytic, beta): (TS22, RNA in situ) PMID:14681479
- Prkag2: (TS22, RNA in situ) PMID:14681479
- Prkar1b: (TS22, RNA in situ) PMID:14681479
- Prkca (protein kinase C, alpha): (TS22, RNA in situ) PMID:14681479
- Prkci: (TS22, RNA in situ) PMID:16931174
- Prkcz: (TS22, RNA in situ) PMID:14681479
- Prkd2: (TS22, RNA in situ) PMID:16377259
- Prkd3: (TS22, RNA in situ) PMID:16377259; (TS22, RNA in situ) PMID:14681479
- Prkn: (TS22, RNA in situ) PMID:14681479; (TS22, RNA in situ) PMID:17953485
- Prmt2: (TS22, RNA in situ) PMID:14681479
- Prodh2: (TS22, RNA in situ) PMID:14681479
- Prox1: (TS26, RNA in situ) PMID:17117441; (TS24, RNA in situ) PMID:17117441; 3 more
- Prpf40a: (TS22, RNA in situ) PMID:14681479
- Prrx1: (TS22, RNA in situ) PMID:14681479
- Prune1: (TS27, RNA in situ) PMID:17033939; (TS22, RNA in situ) PMID:17033939
- Prune2: (TS22, RNA in situ) PMID:14681479; (TS23, RNA in situ) PMID:21267068
- Psap: (TS22, RNA in situ) PMID:14681479
- Psat1: (TS22, RNA in situ) PMID:14681479
- Psmc3 (proteasome (prosome, macropain) 26S subunit, ATPase 3): (TS22, RNA in situ) PMID:14681479
- Ptbp2: (TS22, RNA in situ) PMID:14681479
- Ptdss1: (TS22, RNA in situ) PMID:14681479
- Pten: (TS22, RNA in situ) PMID:14681479
- Ptges: (TS22, RNA in situ) PMID:14681479
- Ptgs1: (TS22, RNA in situ) PMID:14681479
- Ptprd: (TS22, RNA in situ) PMID:14681479
- Ptprk: (TS22, RNA in situ) PMID:9510027
- Ptprm: (TS22, RNA in situ) PMID:14681479
- Ptprt: (TS22, RNA in situ) PMID:14681479; (TS22, RNA in situ) PMID:17953485
- Ptpru: (TS22, RNA in situ) PMID:14681479
- Pts: (TS22, RNA in situ) PMID:14681479
- Pttg1ip (pituitary tumor-transforming 1 interacting protein): (TS22, RNA in situ) PMID:14681479
- Pura: (TS22, RNA in situ) PMID:14681479
- Pvalb (parvalbumin): (TS22, RNA in situ) PMID:14681479; (TS23, RNA in situ) PMID:21267068
- Pycr2: (TS22, RNA in situ) PMID:14681479
- Pygb: (TS22, RNA in situ) PMID:14681479
- Pygl: (TS22, RNA in situ) PMID:14681479
- Qars1: (TS22, RNA in situ) PMID:14681479
- Qdpr: (TS22, RNA in situ) PMID:14681479
- Qrfprl: (TS22, RNA in situ) PMID:14681479
- Qtrt1: (TS22, RNA in situ) PMID:14681479
- Rars1 (arginyl-tRNA synthetase 1): (TS22, RNA in situ) PMID:14681479
- Rbfox1: (TS28, RNA in situ) PMID:21346316
- Rbm11: (TS22, RNA in situ) PMID:14681479
- Rbm4: (TS22, RNA in situ) PMID:14681479
- Rcan1: (TS22, RNA in situ) PMID:14681479
- Rdh13: (TS22, RNA in situ) PMID:14681479
- Rdh5: (TS22, RNA in situ) PMID:14681479
- Rec8: (TS22, RNA in situ) PMID:14681479
- Reln: (TS22, RNA in situ) PMID:14681479; (TS27, RNA in situ) PMID:9182958; 2 more
- Resp18: (TS23, RNA in situ) PMID:21267068
- Rev3l: (TS22, RNA in situ) PMID:14681479
- Rfx2: (TS22, RNA in situ) PMID:14681479
- Rfx7: (TS22, RNA in situ) PMID:14681479
- Rgma: (TS22, RNA in situ) PMID:15053976
- Rgmb: (TS22, RNA in situ) PMID:15053976
- Rhoa: (TS23, RNA in situ) PMID:21267068
- Rln3 (relaxin 3): (TS28, RNA in situ) PMID:33055197
- Rnaset2a: (TS22, RNA in situ) PMID:14681479
- Rnaset2b: (TS22, RNA in situ) PMID:14681479
- Rnf11 (ring finger protein 11): (TS22, RNA in situ) PMID:14681479
- Rnf149: (TS22, RNA in situ) PMID:14681479
- Rorb: (TS22, RNA in situ) PMID:17953485; (TS22, RNA in situ) PMID:14681479
- Rpn1: (TS22, RNA in situ) PMID:14681479
- Rpn2: (TS22, RNA in situ) PMID:14681479
- Rpp14: (TS22, RNA in situ) PMID:14681479
- Rpp25: (TS22, RNA in situ) PMID:14681479
- Rps6ka2: (TS22, RNA in situ) PMID:14681479
- Rrm1: (TS22, RNA in situ) PMID:14681479
- Rrm2: (TS22, RNA in situ) PMID:14681479
- Rrm2b: (TS22, RNA in situ) PMID:14681479
- Rsph1: (TS22, RNA in situ) PMID:14681479
- Rtn2: (TS22, RNA in situ) PMID:14681479
- Runx1t1: (TS22, RNA in situ) PMID:14681479
- Rxrg: (TS22, RNA in situ) PMID:14681479
- Ryk: (TS22, RNA in situ) PMID:14681479
- S100a10: (TS22, RNA in situ) PMID:14681479
- S100b: (TS22, RNA in situ) PMID:14681479
- Sars2: (TS22, RNA in situ) PMID:14681479
- Sat1: (TS22, RNA in situ) PMID:14681479
- Satb1: (TS22, RNA in situ) PMID:14681479
- Sbk1 (SH3-binding kinase 1): (TS22, RNA in situ) PMID:14681479
- Scd1: (TS22, RNA in situ) PMID:14681479
- Scd2: (TS22, RNA in situ) PMID:14681479
- Scg2: (TS22, RNA in situ) PMID:14681479
- Sct: (TS22, immunohistochemistry) PMID:15661652; (TS24, immunohistochemistry) PMID:15661652; 2 more
- Sdha: (TS22, RNA in situ) PMID:14681479
- Sdhb: (TS22, RNA in situ) PMID:14681479
- Sdhc: (TS22, RNA in situ) PMID:14681479
- Sdhd: (TS22, RNA in situ) PMID:14681479
- Sem1: (TS22, RNA in situ) PMID:14681479
- Sema3a: (TS22, RNA in situ) PMID:14681479; (TS24, RNA in situ) PMID:9204478
- Sema3c: (TS22, RNA in situ) PMID:14681479
- Sema5a: (TS22, RNA in situ) PMID:14681479
- Sema7a: (TS22, RNA in situ) PMID:14681479
- Septin5: (TS22, RNA in situ) PMID:14681479
- Septin7 (septin 7): (TS22, RNA in situ) PMID:14681479
- Sertad4b: (TS22, RNA in situ) PMID:14681479
- Setd5: (TS22, RNA in situ) PMID:14681479
- Setmar (SET domain without mariner transposase fusion): (TS22, RNA in situ) PMID:14681479
- Sfn: (TS22, RNA in situ) PMID:14681479
- Sfrp1: (TS23, RNA in situ) PMID:21267068; (TS22, RNA in situ) PMID:14681479
- Sfrp2: (TS23, RNA in situ) PMID:21267068; (TS22, RNA in situ) PMID:14681479
- Sfrp4: (TS22, RNA in situ) PMID:14681479; (TS23, RNA in situ) PMID:21267068
- Sgk3: (TS22, RNA in situ) PMID:14681479
- Sgms1: (TS22, RNA in situ) PMID:14681479
- Sgpl1: (TS22, RNA in situ) PMID:14681479
- Sh3bgr: (TS22, RNA in situ) PMID:14681479
- Shh: (TS22, RNA in situ) PMID:14681479; (TS25, RNA in situ) PMID:11748155
- Shroom1: (TS22, RNA in situ) PMID:14681479
- Siae: (TS22, RNA in situ) PMID:14681479
- Siah1b: (TS22, RNA in situ) PMID:14681479
- Sik1: (TS22, RNA in situ) PMID:14681479
- Sim2 (single-minded family bHLH transcription factor 2): (TS22, RNA in situ) PMID:14681479
- Six2: (TS22, RNA in situ) PMID:14681479
- Six3: (TS26, RNA in situ) PMID:17084678; (TS26, RNA in situ) PMID:25579066; 4 more
- Six3os1: (TS22, RNA in situ) PMID:17084678
- Six5 (sine oculis-related homeobox 5): (TS22, RNA in situ) PMID:14681479
- Sla: (TS22, RNA in situ) PMID:17953485; (TS22, RNA in situ) PMID:14681479
- Slc12a9: (TS22, RNA in situ) PMID:14681479
- Slc13a1: (TS22, RNA in situ) PMID:14681479
- Slc13a2 (solute carrier family 13 (sodium-dependent dicarboxylate transporter), member 2): (TS22, RNA in situ) PMID:14681479
- Slc15a2: (TS22, RNA in situ) PMID:14681479
- Slc16a14: (TS22, RNA in situ) PMID:14681479
- Slc17a5: (TS28, immunohistochemistry) PMID:16023578
- Slc18a2: (TS22, RNA in situ) PMID:14681479
- Slc19a1 (solute carrier family 19 (folate transporter), member 1): (TS22, RNA in situ) PMID:14681479
- Slc20a1: (TS22, RNA in situ) PMID:14681479
- Slc22a13: (TS22, RNA in situ) PMID:14681479
- Slc22a17 (solute carrier family 22 (organic cation transporter), member 17): (TS22, RNA in situ) PMID:14681479
- Slc22a8: (TS22, RNA in situ) PMID:14681479
- Slc25a22 (solute carrier family 25 (mitochondrial carrier, glutamate), member 22): (TS22, RNA in situ) PMID:14681479
- Slc25a3: (TS22, RNA in situ) PMID:14681479
- Slc26a7 (solute carrier family 26, member 7): (TS22, RNA in situ) PMID:14681479
- Slc27a1 (solute carrier family 27 (fatty acid transporter), member 1): (TS22, RNA in situ) PMID:14681479
- Slc27a3: (TS22, RNA in situ) PMID:14681479
- Slc27a4: (TS22, RNA in situ) PMID:14681479
- Slc27a6: (TS22, RNA in situ) PMID:14681479
- Slc29a4: (TS28, immunohistochemistry) PMID:17408864
- Slc2a12: (TS22, RNA in situ) PMID:14681479
- Slc30a1: (TS22, RNA in situ) PMID:14681479
- Slc31a1: (TS22, RNA in situ) PMID:14681479
- Slc32a1: (TS22, RNA in situ) PMID:14681479
- Slc35b4: (TS22, RNA in situ) PMID:14681479
- Slc35f2: (TS22, RNA in situ) PMID:14681479
- Slc38a10 (solute carrier family 38, member 10): (TS22, RNA in situ) PMID:14681479
- Slc39a1: (TS22, RNA in situ) PMID:14681479
- Slc39a12: (TS22, RNA in situ) PMID:14681479
- Slc39a3: (TS22, RNA in situ) PMID:14681479
- Slc41a3: (TS22, RNA in situ) PMID:14681479
- Slc4a10: (TS22, RNA in situ) PMID:14681479
- Slc4a3: (TS22, RNA in situ) PMID:14681479
- Slc4a8: (TS22, RNA in situ) PMID:14681479
- Slc5a3: (TS22, RNA in situ) PMID:14681479
- Slc67a1: (TS22, RNA in situ) PMID:14681479
- Slc6a1: (TS22, RNA in situ) PMID:14681479; (TS22, RNA in situ) PMID:17953485
- Slc6a17: (TS22, RNA in situ) PMID:14681479
- Slc6a3: (TS22, RNA in situ) PMID:14681479; (TS23, RNA in situ) PMID:21267068
- Slc6a5: (TS23, RNA in situ) PMID:21267068
- Slc6a8: (TS22, RNA in situ) PMID:14681479
- Slc7a4: (TS22, RNA in situ) PMID:14681479
- Slc8a1: (TS22, RNA in situ) PMID:14681479
- Slc9a1 (solute carrier family 9 (sodium/hydrogen exchanger), member 1): (TS22, RNA in situ) PMID:14681479
- Slit2 (slit guidance ligand 2): (TS22, RNA in situ) PMID:14681479
- Smad1: (TS22, RNA in situ) PMID:14681479
- Smad2: (TS23, RNA in situ) PMID:21267068
- Smad5: (TS22, RNA in situ) PMID:14681479
- Smarca4 (SWI/SNF related, matrix associated, actin dependent regulator of chromatin, subfamily a, member 4): (TS22, RNA in situ) PMID:14681479
- Smc2: (TS22, RNA in situ) PMID:14681479
- Smc4 (structural maintenance of chromosomes 4): (TS22, RNA in situ) PMID:14681479
- Smim11: (TS22, RNA in situ) PMID:14681479
- Smpd1: (TS22, RNA in situ) PMID:14681479
- Smpd2 (sphingomyelin phosphodiesterase 2, neutral): (TS22, RNA in situ) PMID:14681479
- Smpd3: (TS22, RNA in situ) PMID:14681479
- Snw1: (TS22, RNA in situ) PMID:14681479
- Snx30: (TS22, RNA in situ) PMID:14681479
- Sod1: (TS22, RNA in situ) PMID:14681479
- Sod2: (TS22, RNA in situ) PMID:14681479
- Son: (TS22, RNA in situ) PMID:14681479
- Sorcs1: (TS22, RNA in situ) PMID:11201086
- Sox1: (TS22, RNA in situ) PMID:14681479
- Sox11: (TS22, RNA in situ) PMID:14681479
- Sox2: (TS22, RNA in situ) PMID:14681479
- Sox3: (TS22, RNA in situ) PMID:14681479
- Sox4: (TS22, RNA in situ) PMID:14681479
- Sox5: (TS22, RNA in situ) PMID:14681479
- Sox9: (TS22, RNA in situ) PMID:14681479
- Spag5: (TS22, RNA in situ) PMID:14681479
- Spast: (TS22, RNA in situ) PMID:14681479
- Spcs2: (TS22, RNA in situ) PMID:14681479
- Spdef: (TS22, RNA in situ) PMID:14681479
- Sphkap: (TS23, RNA in situ) PMID:21267068
- Spi1: (TS22, RNA in situ) PMID:14681479
- Spr: (TS22, RNA in situ) PMID:14681479
- Sptlc2: (TS22, RNA in situ) PMID:14681479
- Srebf1: (TS22, RNA in situ) PMID:14681479
- Srgap3: (TS22, RNA in situ) PMID:14681479
- Srm (spermidine synthase): (TS22, RNA in situ) PMID:14681479
- Srpk1: (TS22, RNA in situ) PMID:14681479
- Sst: (TS22, RNA in situ) PMID:17953485; (TS22, RNA in situ) PMID:14681479
- St3gal1: (TS22, RNA in situ) PMID:14681479
- St3gal3: (TS22, RNA in situ) PMID:14681479
- St6gal1: (TS22, RNA in situ) PMID:14681479
- St6galnac4: (TS22, RNA in situ) PMID:14681479
- St6galnac5: (TS22, RNA in situ) PMID:14681479
- St8sia1: (TS22, RNA in situ) PMID:14681479
- Stk25: (TS22, RNA in situ) PMID:14681479
- Stmn3: (TS22, RNA in situ) PMID:14681479
- Stmn4: (TS22, RNA in situ) PMID:14681479
- Stxbp6: (TS23, RNA in situ) PMID:21267068
- Sucla2: (TS22, RNA in situ) PMID:14681479
- Suclg1: (TS22, RNA in situ) PMID:14681479
- Suclg2: (TS22, RNA in situ) PMID:14681479
- Sult2b1: (TS22, RNA in situ) PMID:14681479
- Suox: (TS22, RNA in situ) PMID:14681479
- Sv2a: (TS22, RNA in situ) PMID:14681479
- Sv2b: (TS22, RNA in situ) PMID:14681479
- Sv2c (synaptic vesicle glycoprotein 2c): (TS22, RNA in situ) PMID:14681479
- Svop: (TS22, RNA in situ) PMID:14681479
- Syncrip (synaptotagmin binding, cytoplasmic RNA interacting protein): (TS22, RNA in situ) PMID:14681479
- Syne1 (spectrin repeat containing, nuclear envelope 1): (TS22, RNA in situ) PMID:14681479
- Syne2 (spectrin repeat containing, nuclear envelope 2): (TS22, RNA in situ) PMID:14681479
- Synj1: (TS22, RNA in situ) PMID:14681479
- Syt1: (TS22, RNA in situ) PMID:14681479
- Syt10: (TS22, RNA in situ) PMID:14681479
- Syt11 (synaptotagmin XI): (TS22, RNA in situ) PMID:14681479
- Syt13: (TS22, RNA in situ) PMID:14681479
- Syt2 (synaptotagmin II): (TS22, RNA in situ) PMID:14681479
- Syt3: (TS22, RNA in situ) PMID:14681479
- Syt4: (TS22, RNA in situ) PMID:14681479
- Syt5 (synaptotagmin V): (TS22, RNA in situ) PMID:14681479
- Syt6 (synaptotagmin VI): (TS22, RNA in situ) PMID:14681479; (TS22, RNA in situ) PMID:17953485
- Syt7: (TS22, RNA in situ) PMID:14681479
- Tab2: (TS22, RNA in situ) PMID:14681479
- Tac1: (TS22, RNA in situ) PMID:17953485; (TS22, RNA in situ) PMID:14681479
- Tacr1: (TS22, RNA in situ) PMID:14681479
- Tacr3: (TS22, RNA in situ) PMID:14681479
- Taf3: (TS22, RNA in situ) PMID:14681479
- Tal1: (TS22, RNA in situ) PMID:9931488; (TS21, RNA in situ) PMID:9931488
- Tal2: (TS21, RNA in situ) PMID:9931488
- Taldo1: (TS22, RNA in situ) PMID:14681479
- Tars3: (TS22, RNA in situ) PMID:14681479
- Tbk1: (TS22, RNA in situ) PMID:14681479
- Tcerg1l: (TS23, RNA in situ) PMID:21267068
- Tcf12: (TS22, RNA in situ) PMID:14681479
- Tcf4 (transcription factor 4): (TS22, RNA in situ) PMID:14681479; (TS23, RNA in situ) PMID:21267068
- Tcf7l1: (TS23, RNA in situ) PMID:21267068; (TS22, RNA in situ) PMID:14681479
- Tcf7l2: (TS22, RNA in situ) PMID:17953485; (TS22, RNA in situ) PMID:14681479
- Tecpr1: (TS22, RNA in situ) PMID:17953485
- Tecr: (TS22, RNA in situ) PMID:14681479
- Tenm2 (teneurin transmembrane protein 2): (TS22, RNA in situ) PMID:14681479; (TS22, RNA in situ) PMID:17953485
- Tenm3: (TS22, RNA in situ) PMID:14681479
- Tesk2: (TS22, RNA in situ) PMID:14681479
- Tgfbr1: (TS22, RNA in situ) PMID:14681479
- Tgif2: (TS22, RNA in situ) PMID:14681479
- Tgm3: (TS22, RNA in situ) PMID:14681479
- Tgtp1: (TS22, RNA in situ) PMID:14681479
- Tgtp2: (TS22, RNA in situ) PMID:14681479
- Th: (TS27, immunohistochemistry) PMID:11312297; (TS28, immunohistochemistry) PMID:7544698; 6 more
- Thra: (TS22, RNA in situ) PMID:14681479
- Thtpa: (TS22, RNA in situ) PMID:14681479
- Tk1 (thymidine kinase 1): (TS22, RNA in situ) PMID:14681479
- Tkt: (TS22, RNA in situ) PMID:14681479
- Tle1: (TS22, RNA in situ) PMID:14681479
- Tle3: (TS22, RNA in situ) PMID:14681479
- Tle4: (TS23, RNA in situ) PMID:21267068
- Tle5: (TS22, RNA in situ) PMID:14681479; (TS23, RNA in situ) PMID:21267068
- Tln2: (TS23, RNA in situ) PMID:21267068
- Tm7sf2 (transmembrane 7 superfamily member 2): (TS22, RNA in situ) PMID:14681479
- Tm7sf3 (transmembrane 7 superfamily member 3): (TS22, RNA in situ) PMID:14681479
- Tmeff1: (TS22, RNA in situ) PMID:14681479
- Tmem131l: (TS22, RNA in situ) PMID:14681479; (TS22, RNA in situ) PMID:17953485
- Tmem14c (transmembrane protein 14C): (TS23, RNA in situ) PMID:21267068
- Tmem176b: (TS22, RNA in situ) PMID:14681479
- Tmem50b (transmembrane protein 50B): (TS22, RNA in situ) PMID:14681479
- Tmod3: (TS22, RNA in situ) PMID:14681479
- Tnni3: (TS22, RNA in situ) PMID:14681479
- Tnr: (TS23, RNA in situ) PMID:21267068
- Tnrc6a: (TS22, RNA in situ) PMID:14681479
- Tomm70a (translocase of outer mitochondrial membrane 70A): (TS22, RNA in situ) PMID:14681479
- Top2a: (TS22, RNA in situ) PMID:14681479
- Tpd52: (TS23, RNA in situ) PMID:21267068
- Tph2: (TS22, RNA in situ) PMID:14681479
- Tpi1: (TS22, RNA in situ) PMID:14681479
- Traf4: (TS22, RNA in situ) PMID:14681479
- Trappc10: (TS22, RNA in situ) PMID:14681479
- Trim25: (TS22, RNA in situ) PMID:14681479
- Trim9: (TS22, RNA in situ) PMID:17953485; (TS22, RNA in situ) PMID:11960705; 2 more
- Trit1: (TS22, RNA in situ) PMID:14681479
- Trmt10c (tRNA methyltransferase 10C, mitochondrial RNase P subunit): (TS23, RNA in situ) PMID:21267068
- Trp53bp2: (TS22, RNA in situ) PMID:14681479
- Trp53inp1: (TS22, RNA in situ) PMID:14681479
- Trpm2: (TS22, RNA in situ) PMID:14681479
- Tsc22d1: (TS22, RNA in situ) PMID:14681479
- Tspan5: (TS24, RNA in situ) PMID:11472858; (TS27, RNA in situ) PMID:11472858; 1 more
- Tst: (TS22, RNA in situ) PMID:14681479
- Ttc3: (TS22, RNA in situ) PMID:14681479
- Ttyh1 (tweety family member 1): (TS22, RNA in situ) PMID:17953485; (TS22, RNA in situ) PMID:14681479
- Tubb4a (tubulin, beta 4A class IVA): (TS22, RNA in situ) PMID:14681479
- Tusc3: (TS22, RNA in situ) PMID:14681479
- Twf1: (TS22, RNA in situ) PMID:14681479
- Txnip: (TS22, RNA in situ) PMID:14681479
- Ube2k (ubiquitin-conjugating enzyme E2K): (TS22, RNA in situ) PMID:14681479
- Ube3b: (TS22, RNA in situ) PMID:14681479
- Ube3c: (TS22, RNA in situ) PMID:14681479
- Ube4b: (TS22, RNA in situ) PMID:14681479
- Ubr4: (TS22, RNA in situ) PMID:14681479
- Uchl1: (TS22, RNA in situ) PMID:14681479
- Uck2 (uridine-cytidine kinase 2): (TS22, RNA in situ) PMID:14681479
- Ufsp1: (TS23, RNA in situ) PMID:21267068
- Ugdh: (TS22, RNA in situ) PMID:14681479
- Ugt2b34: (TS22, RNA in situ) PMID:14681479
- Ulk2: (TS22, RNA in situ) PMID:14681479
- Uncx: (TS22, RNA in situ) PMID:14681479
- Uqcrc1: (TS22, RNA in situ) PMID:14681479
- Uqcrh: (TS22, RNA in situ) PMID:14681479
- Urod: (TS22, RNA in situ) PMID:14681479
- Uros: (TS22, RNA in situ) PMID:14681479
- Usp16: (TS22, RNA in situ) PMID:14681479
- Vamp2: (TS22, RNA in situ) PMID:14681479
- Vangl1 (VANGL planar cell polarity 1): (TS25, RNA in situ) PMID:16487141
- Vangl2: (TS25, RNA in situ) PMID:16487141
- Vdac2: (TS22, RNA in situ) PMID:14681479
- Vim: (TS22, RNA in situ) PMID:14681479
- Vip: (TS22, RNA in situ) PMID:14681479
- Vldlr: (TS22, RNA in situ) PMID:14681479
- Wapl: (TS22, RNA in situ) PMID:14681479
- Wars2: (TS22, RNA in situ) PMID:14681479
- Wdpcp: (TS23, RNA in situ) PMID:21267068
- Whrn: (TS22, RNA in situ) PMID:16434480
- Wif1: (TS24, RNA in situ) PMID:18586116
- Wnk1: (TS22, RNA in situ) PMID:14681479
- Wnt1: (TS23, RNA in situ) PMID:21267068; (TS22, RNA in situ) PMID:17953485; 1 more
- Wnt10b (WNT family member 10B): (TS23, RNA in situ) PMID:21267068; (TS22, RNA in situ) PMID:14681479
- Wnt5a: (TS23, RNA in situ) PMID:21267068; (TS22, RNA in situ) PMID:14681479
- Wnt7a: (TS23, RNA in situ) PMID:21267068; (TS22, RNA in situ) PMID:14681479; 1 more
- Wnt7b: (TS22, RNA in situ) PMID:14681479; (TS22, RNA in situ) PMID:17953485; 1 more
- Wnt8b (WNT family member 8B): (TS22, RNA in situ) PMID:14681479; (TS23, RNA in situ) PMID:21267068
- Wnt9a: (TS23, RNA in situ) PMID:21267068; (TS22, RNA in situ) PMID:14681479
- Wnt9b: (TS23, RNA in situ) PMID:21267068; (TS22, RNA in situ) PMID:14681479
- Wt1: (TS22, RNA in situ) PMID:14681479
- Xpo1: (TS22, RNA in situ) PMID:14681479
- Yars1: (TS22, RNA in situ) PMID:14681479
- Yju2: (TS23, RNA in situ) PMID:21267068
- Ywhae: (TS22, RNA in situ) PMID:14681479
- Ywhag: (TS22, RNA in situ) PMID:14681479
- Ywhah (tyrosine 3-monooxygenase/tryptophan 5-monooxygenase activation protein, eta polypeptide): (TS22, RNA in situ) PMID:14681479
- Zbtb16: (TS22, RNA in situ) PMID:14681479
- Zbtb18: (TS22, RNA in situ) PMID:14681479
- Zbtb20: (TS22, RNA in situ) PMID:17953485; (TS22, RNA in situ) PMID:14681479
- Zdhhc2: (TS23, RNA in situ) PMID:21267068
- Zeb2: (TS22, RNA in situ) PMID:14681479
- Zfand5: (TS22, RNA in situ) PMID:14681479
- Zfp358: (TS22, RNA in situ) PMID:14681479
- Zfp423 (zinc finger protein 423): (TS22, RNA in situ) PMID:17953485; (TS22, RNA in situ) PMID:14681479
- Zfp503: (TS22, RNA in situ) PMID:14681479
- Zfp647: (TS23, RNA in situ) PMID:21267068
- Zfp788: (TS22, RNA in situ) PMID:14681479
- Zfpm1 (zinc finger protein, multitype 1): (TS22, RNA in situ) PMID:14681479
- Zfpm2: (TS23, RNA in situ) PMID:10330188; (TS21, RNA in situ) PMID:10330188
- Zhx3: (TS22, RNA in situ) PMID:14681479

Further genes annotated to more specific terms (75):
Adam11, Adora2b, Atp2b2, Atrnl1, Barhl1, Bmp7, Bsg, Cacng2, Cadps2, Cbln1, Cbln4, Cited1, Cntn6, Crhr1, Cygb, Dcc, Elfn1, Elmo1, Elmo2, Epha5, Ess2, Flt3, Foxd4, Gchfr, Gpr155,
Gsc2, Hapln4, Htr1a, Lingo1, Map1b, Mef2a, Mirlet7d, Nkx6-1, Npc1, Npy2r, Nr1d1, Nr3c2, Ntng1, Nwd1, Ostf1, Oxtr, Phox2a, Phox2b, Pou4f2, Prmt8, Prph, Prss12, Rgs4, Rimkla, Rmst,
Robo3, Rtn4r, Rtn4rl1, Rxfp3, Scg5, Sema4f, Sim1, Slc22a3, Slc6a4, Sncg, Sorcs3, Stx12, Syn2, Tnk2, Tph1, Trerf1, Trmt1l, Tub, Unc5a, Unc5b, Unc5c, Unc5d, Uqcrq, Usp25, Zfhx2

Structure: midbrain tegmentum
Identifier: EMAPA:18215
Parent terms: part of midbrain
Child terms with annotated genes: dorsal raphe nucleus (41); dorsal tegmental nucleus (8); edinger-westphal nucleus (7); interpeduncular nucleus (42); nucleus of darkschewitsch (3); oculomotor nucleus (21); parabigeminal nucleus (3); red nucleus (46); reticular tegmental nucleus (10); trochlear nucleus (9)
